Organism: Schizosaccharomyces pombe
Source: PomBase single-locus phenotype annotations

Genes whose perturbation gives this phenotype (10):
- cyr1 (adenylate cyclase): cyr1delta (deletion, reporter gene assay) PMID:8832415
- fbh1 (DNA helicase I, ubiquitin ligase F-box adaptor Fbh1): fbh1-fb (unknown, Not assayed or wild type, Western blot assay) PMID:25165823; fbh1delta (deletion, Western blot assay) PMID:25165823
- fzo1 (dynamin-like GTPase fzo1): fzo1+ (wild_type, Overexpression, Western blot assay) PMID:35075549
- pap1 (DNA-binding transcription factor, oxidative stress-responsive Pap1/Caf3): pap1+ (wild_type, Overexpression, reporter gene assay) PMID:16258240
- php4 (CCAAT-binding factor complex repressor Php4): php4-K217R (amino_acid_mutation, Not assayed or wild type, Western blot assay) PMID:38272226; php4-K274R (amino_acid_mutation, Not assayed or wild type, Western blot assay) PMID:38272226; php4-delta171-274 (partial_amino_acid_deletion, Not assayed or wild type, Western blot assay) PMID:38272226; 1 more
- ppr10 (protein Ppr10): ppr10delta (deletion, cell growth assay) PMID:36174923; ppr10delta (deletion, Western blot assay) PMID:38272226
- ppr2 (PPR repeat-containing protein Ppr2): ppr2delta (deletion, Western blot assay) PMID:38499131
- rsv2 (DNA-binding transcription factor Rsv2): rsv2delta (deletion, Western blot assay) PMID:35075549
- SPOM_SPAC12B10.01C (ubiquitin-protein ligase E3): hul6delta (deletion, Western blot assay) PMID:38272226
- ubc8 (ubiquitin conjugating enzyme Ubc8): ubc8delta (deletion, Western blot assay) PMID:35075549

Phenotype: increased protein level in stationary phase
A cell phenotype in which the amount of protein measured in a cell is higher than normal when the population in which the cell is found is in stationary phase. Total protein or a specific protein may be affected.
Identifier: FYPO:0003914
Parent terms: is a increased protein level
